Organism: Mus musculus
Source: miEAA, miRWalk GO mature

microRNAs (72):
- mmu-miR-24-3p
- mmu-miR-363-3p
- mmu-miR-16-5p
- mmu-miR-362-5p
- mmu-miR-1a-3p
- mmu-miR-125b-5p
- mmu-miR-130a-3p
- mmu-mir-28a
- mmu-miR-301b-3p
- mmu-miR-206-3p
- mmu-miR-466h-5p
- mmu-miR-34b-5p
- mmu-mir-505
- mmu-miR-126a-3p
- mmu-miR-297a-5p
- mmu-miR-200a-3p
- mmu-miR-122-5p
- mmu-miR-758-3p
- mmu-miR-190a-5p
- mmu-miR-326-3p
- mmu-miR-137-3p
- mmu-miR-106b-5p
- mmu-miR-219a-5p
- mmu-miR-425-5p
- mmu-miR-124-3p
- mmu-miR-136-5p
- mmu-miR-541-5p
- mmu-miR-223-3p
- mmu-let-7c-5p
- mmu-miR-145a-5p
- mmu-miR-30e-5p
- mmu-miR-199a-3p
- mmu-miR-340-5p
- mmu-miR-20b-5p
- mmu-miR-149-5p
- mmu-miR-128-3p
- mmu-miR-15a-5p
- mmu-miR-30c-5p
- mmu-miR-26a-5p
- mmu-miR-29b-3p
- mmu-miR-10a-5p
- mmu-miR-34a-5p
- mmu-miR-27b-3p
- mmu-miR-18a-5p
- mmu-miR-324-5p
- mmu-miR-19b-3p
- mmu-miR-324-3p
- mmu-miR-155-5p
- mmu-miR-93-5p
- mmu-miR-133a-3p
- mmu-miR-181a-5p
- mmu-miR-455-3p
- mmu-miR-21a-5p
- mmu-miR-146a-5p
- mmu-miR-27a-3p
- mmu-miR-503-5p
- mmu-miR-126a-5p
- mmu-miR-200b-3p
- mmu-let-7b-5p
- mmu-miR-505-3p
- mmu-miR-9-5p
- mmu-miR-150-5p
- mmu-miR-7b-5p
- mmu-miR-28a-5p
- mmu-miR-221-3p
- mmu-miR-153-3p
- mmu-miR-23b-3p
- mmu-miR-17-5p
- mmu-miR-140-5p
- mmu-miR-210-3p
- mmu-miR-216a-5p
- mmu-miR-20a-5p

microRNA set: GO0001701 in utero embryonic development
